Gene set: K052
Species: Homo sapiens
Database: Harmonizome dataset Sanger Dependency Map Cancer Cell Line Proteomics
Description: cell line derived from Acute Myeloid Leukemia Tumour (Cell Model Passports, SIDM00018)
Link: https://cellmodelpassports.sanger.ac.uk/passports/SIDM00018
Set type: cell line
Association: gene-cell line associations by differential expression of genes across cell lines
Measurement: protein expression by mass spectrometry

Higher abundance (100):
- ABCB10 (ATP binding cassette subfamily B member 10)
- ABHD14B (abhydrolase domain containing 14B)
- ACTR2 (actin related protein 2)
- ACTR3 (actin related protein 3)
- ADK (adenosine kinase)
- AKR1A1 (aldo-keto reductase family 1 member A1)
- AKR1E2 (aldo-keto reductase family 1 member E2)
- AMPD2 (adenosine monophosphate deaminase 2)
- ANKRD27 (ankyrin repeat domain 27)
- APPL1 (adaptor protein, phosphotyrosine interacting with PH domain and leucine zipper 1)
- ARGLU1 (arginine and glutamate rich 1)
- ARHGAP15 (Rho GTPase activating protein 15)
- ARHGAP9 (Rho GTPase activating protein 9)
- ARID1B (AT-rich interaction domain 1B)
- ARL6IP4 (ARF like GTPase 6 interacting protein 4)
- ARPC2 (actin related protein 2/3 complex subunit 2)
- ARPC4 (actin related protein 2/3 complex subunit 4)
- BIN2 (bridging integrator 2)
- CA2 (carbonic anhydrase 2)
- CALR (calreticulin)
- CAPG (capping actin protein, gelsolin like)
- CAPZA1 (capping actin protein of muscle Z-line subunit alpha 1)
- CAPZB (capping actin protein of muscle Z-line subunit beta)
- CAT (catalase)
- CCAR2 (cell cycle and apoptosis regulator 2)
- CDK6 (cyclin dependent kinase 6)
- CHMP6 (charged multivesicular body protein 6)
- COL1A2 (collagen type I alpha 2 chain)
- CORO7 (coronin 7)
- CUL4A (cullin 4A)
- CWC25 (CWC25 spliceosome associated protein)
- DCPS (decapping enzyme, scavenger)
- DEF6 (DEF6 guanine nucleotide exchange factor)
- DIAPH1 (diaphanous related formin 1)
- DNAJC8 (DnaJ heat shock protein family (Hsp40) member C8)
- DPF2 (double PHD fingers 2)
- ELF1 (E74 like ETS transcription factor 1)
- ERCC6L (ERCC excision repair 6 like DNA helicase)
- ESD (esterase D)
- ETV6 (ETS variant transcription factor 6)
- FAH (fumarylacetoacetate hydrolase)
- FHL3 (four and a half LIM domains 3)
- HYDIN (HYDIN axonemal central pair apparatus protein)
- IMPA1 (inositol monophosphatase 1)
- KANK1 (KN motif and ankyrin repeat domains 1)
- KCNH1 (potassium voltage-gated channel subfamily H member 1)
- KCP (kielin cysteine rich BMP regulator)
- LGALS9 (galectin 9)
- LOC100507393 (putative uncharacterized protein FLJ44672-like)
- LOC102723922
- LPCAT2 (lysophosphatidylcholine acyltransferase 2)
- LRRC40 (leucine rich repeat containing 40)
- LYN (LYN proto-oncogene, Src family tyrosine kinase)
- MAN2B1 (mannosidase alpha class 2B member 1)
- MAPK14 (mitogen-activated protein kinase 14)
- MAPKAPK5 (MAPK activated protein kinase 5)
- MAX (MYC associated transcriptional regulator X)
- MX1 (MX dynamin like GTPase 1)
- MYCBP2 (MYC binding protein 2)
- MYLK (myosin light chain kinase)
- NOP53 (NOP53 ribosome biogenesis factor)
- OSGEP (O-sialoglycoprotein endopeptidase)
- PDS5B (PDS5 cohesin associated factor B)
- PFKM (phosphofructokinase, muscle)
- PIAS1 (protein inhibitor of activated STAT 1)
- PKN1 (protein kinase N1)
- POLR3C (RNA polymerase III subunit C)
- POMP (proteasome maturation protein)
- PPIH (peptidylprolyl isomerase H)
- PPP6R1 (protein phosphatase 6 regulatory subunit 1)
- PSMG2 (proteasome assembly chaperone 2)
- PTPN6 (protein tyrosine phosphatase non-receptor type 6)
- RAC2 (Rac family small GTPase 2)
- RAP1A (RAP1A, member of RAS oncogene family)
- RBM26 (RNA binding motif protein 26)
- RCC2 (regulator of chromosome condensation 2)
- RHOG (ras homolog family member G)
- RNASEL (ribonuclease L)
- RPIA (ribose 5-phosphate isomerase A)
- SERPINB1 (serpin family B member 1)
- SH3BGRL3 (SH3 domain binding glutamate rich protein like 3)
- SH3BP1 (SH3 domain binding protein 1)
- SH3GLB1 (SH3 domain containing GRB2 like, endophilin B1)
- SMARCA2 (SWI/SNF related BAF chromatin remodeling complex subunit ATPase 2)
- SMARCD2 (SWI/SNF related BAF chromatin remodeling complex subunit D2)
- STK10 (serine/threonine kinase 10)
- TALDO1 (transaldolase 1)
- TAOK3 (TAO kinase 3)
- TOE1 (target of EGR1, exonuclease)
- TOP2B (DNA topoisomerase II beta)
- TP53RK (TP53 regulating kinase)
- TPP2 (tripeptidyl peptidase 2)
- TSC22D3 (TSC22 domain family member 3)
- TTC4 (tetratricopeptide repeat domain 4)
- TWF2 (twinfilin actin binding protein 2)
- USP24 (ubiquitin specific peptidase 24)
- VPS11 (VPS11 core subunit of CORVET and HOPS complexes)
- VPS25 (vacuolar protein sorting 25 homolog)
- WRNIP1 (WRN helicase interacting protein 1)
- ZRANB2 (zinc finger RANBP2-type containing 2)

Lower abundance (99):
- MSH3 (mutS homolog 3)
- OR4E2 (olfactory receptor family 4 subfamily E member 2)
- NUCB1 (nucleobindin 1)
- MTCH1 (mitochondrial carrier 1)
- PRDM10 (PR/SET domain 10)
- BAG1 (BAG cochaperone 1)
- PTCD1 (pentatricopeptide repeat domain 1)
- KIF3A (kinesin family member 3A)
- SSBP1 (single stranded DNA binding protein 1)
- IMMT (inner membrane mitochondrial protein)
- RAB31 (RAB31, member RAS oncogene family)
- PHLDB1 (pleckstrin homology like domain family B member 1)
- ZNF687 (zinc finger protein 687)
- BIRC5 (baculoviral IAP repeat containing 5)
- GPR82 (G protein-coupled receptor 82)
- BLOC1S6 (biogenesis of lysosomal organelles complex 1 subunit 6)
- UACA (uveal autoantigen with coiled-coil domains and ankyrin repeats)
- TIMM9 (translocase of inner mitochondrial membrane 9)
- LOC101928860
- HEMK2 (HemK methyltransferase 2, ETF1 glutamine and histone H4 lysine)
- LGALS8 (galectin 8)
- DLD (dihydrolipoamide dehydrogenase)
- SLCO4A1 (solute carrier organic anion transporter family member 4A1)
- SACK1H (scaffolding CK1 anchoring protein H)
- MYBBP1A (MYB binding protein 1a)
- LIN7C (lin-7 cell polarity scaffold C)
- FASTKD2 (FASTK mitochondrial RNA regulator 2)
- EXD2 (exonuclease 3'-5' domain containing 2)
- PHRF1 (PHD and ring finger domains 1)
- SLC27A4 (solute carrier family 27 member 4)
- REEP5 (receptor accessory protein 5)
- NDUFAB1 (NADH:ubiquinone oxidoreductase subunit AB1)
- C17orf75 (chromosome 17 open reading frame 75)
- ARK2N (arkadia (RNF111) N-terminal like PKA signaling regulator 2N)
- PRF1 (perforin 1)
- RHEB (Ras homolog, mTORC1 binding)
- LAMC1 (laminin subunit gamma 1)
- FMR1 (fragile X messenger ribonucleoprotein 1)
- UGT3A2 (UDP glycosyltransferase family 3 member A2)
- TGOLN2 (trans-golgi network protein 2)
- LOC100131795
- LGALS3 (galectin 3)
- C1QBP (complement C1q binding protein)
- CHCHD3 (coiled-coil-helix-coiled-coil-helix domain containing 3)
- LMNA (lamin A/C)
- COL11A1 (collagen type XI alpha 1 chain)
- PROCR (protein C receptor)
- ANAPC16 (anaphase promoting complex subunit 16)
- MMAB (metabolism of cobalamin associated B)
- RFK (riboflavin kinase)
- ABAT (4-aminobutyrate aminotransferase)
- NDUFV2 (NADH:ubiquinone oxidoreductase core subunit V2)
- NEXN (nexilin F-actin binding protein)
- FUNDC2 (FUN14 domain containing 2)
- CNOT11 (CCR4-NOT transcription complex subunit 11)
- CD81 (CD81 molecule)
- GOLGA2 (golgin A2)
- URB1 (URB1 ribosome biogenesis factor)
- ISCA1 (iron-sulfur cluster assembly 1)
- CSNK1E (casein kinase 1 epsilon)
- RRAS2 (RAS related 2)
- TXN2 (thioredoxin 2)
- FGFRL1 (fibroblast growth factor receptor like 1)
- CLIP2 (CAP-Gly domain containing linker protein 2)
- TOMM5 (translocase of outer mitochondrial membrane 5)
- ATP2A2 (ATPase sarcoplasmic/endoplasmic reticulum Ca2+ transporting 2)
- KRT8 (keratin 8)
- ROBO1 (roundabout guidance receptor 1)
- QSOX2 (quiescin sulfhydryl oxidase 2)
- PLAUR (plasminogen activator, urokinase receptor)
- WRAP53 (WD repeat containing antisense to TP53)
- NPC1 (NPC intracellular cholesterol transporter 1)
- PYCR1 (pyrroline-5-carboxylate reductase 1)
- ANXA2 (annexin A2)
- FAM50A (family with sequence similarity 50 member A)
- LRRC1 (leucine rich repeat containing 1)
- FLOT2 (flotillin 2)
- CALU (calumenin)
- MED12 (mediator complex subunit 12)
- SDF4 (stromal cell derived factor 4)
- PAXBP1 (PAX3 and PAX7 binding protein 1)
- TSPYL1 (TSPY like 1)
- ATRN (attractin)
- SRBD1 (S1 RNA binding domain 1)
- FAR1 (fatty acyl-CoA reductase 1)
- NDUFS4 (NADH:ubiquinone oxidoreductase subunit S4)
- PHF14 (PHD finger protein 14)
- CCDC137 (coiled-coil domain containing 137)
- TIMMDC1 (translocase of inner mitochondrial membrane domain containing 1)
- SERPINB2 (serpin family B member 2)
- PAM16 (presequence translocase associated motor 16)
- PKN2 (protein kinase N2)
- NDUFAF4 (NADH:ubiquinone oxidoreductase complex assembly factor 4)
- MRPL50 (mitochondrial ribosomal protein L50)
- VAPB (VAMP associated protein B and C)
- PDIA4 (protein disulfide isomerase family A member 4)
- STIM2 (stromal interaction molecule 2)
- DDX31 (DEAD-box helicase 31)
- DBN1 (drebrin 1)
